Gene group: Triglyceride lipases (TRLIP)
Species: Drosophila melanogaster
Database: FlyBase gene groups
Identifier: FBgg0001371
Parent terms: subgroup of Carboxylic ester hydrolases (CEBH)
Child terms with annotated genes: Neutral triglyceride lipases (NTRLIP) (28); Acid triglyceride lipases (ATRLIP) (23); Unclassified triglyceride lipases (TRLIP-U) (4)

Neutral triglyceride lipases (NTRLIP) (28):
CG10163, CG10357, CG13282, CG13562, CG17191, CG17192, CG17292, CG18258, CG18641, CG1986, CG34447, CG34448, CG4267, CG4582, CG5162, CG5665, CG5966, CG6271, CG6277, CG6283, CG6295, CG6296, CG6431, CG6472, CG6675,
CG6847, CG7367, sxe2

Acid triglyceride lipases (ATRLIP) (23):
CG8093 CG2772 CG31871 CG18301 CG18302 Lip4 CG18530 CG18284 CG17097 CG31872 CG31091 CG11608 Lip1 CG11598 mag CG31089 CG11406 CG6753 CG11600 CG3635 Lip3 CG7329 Lip2

Unclassified triglyceride lipases (TRLIP-U) (4):
inaE, bmm, Hsl, dob
